Therapeutic Target Database, literature-reported target

Drugs by highest clinical status
Investigative: Glyphosate (inhibitor)

Function: Catalyzes the transfer of the enolpyruvyl moiety of phosphoenolpyruvate (PEP) to the 5-hydroxyl of shikimate-3- phosphate (S3P) to produce enolpyruvyl shikimate-3-phosphate and inorganic phosphate.
EC number: EC 1.1.1.25
Class: Alkyl aryl transferase
Synonyms: aroA of Aeropyrum pernix; Probable 3-phosphoshikimate 1-carboxyvinyltransferase of Aeropyrum pernix; EPSPS of Aeropyrum pernix; EPSP synthase of Aeropyrum pernix; 5-enolpyruvylshikimate-3-phosphate synthase of Aeropyrum pernix
Gene: Malaria ESPS
Target: Plasmodium Enopyruvyl shikimate phosphate synthase (Malaria ESPS)
